# WAY-303286

Organism: Homo sapiens
Source: Probes & Drugs

Targets (5):
- FTL (ferritin light chain): biochemical pActivity 4.3
- GLA (galactosidase alpha): biochemical pActivity 4.85
- LMNA (lamin A/C): biochemical pActivity 5.15
- PTPN11 (protein tyrosine phosphatase non-receptor type 11): biochemical pActivity 4.65
- RORC (RAR related orphan receptor C): biochemical pActivity 4.45
